nek2a
Homo sapiens, Harmonizome dataset GeneRIF Biological Term Annotations

Set type: biological term
Association: gene-biological term associations from literature-supported statements describing functions of genes
Measurement: association by literature curation

Genes (13):
- CDC20 (cell division cycle 20)
- KIF18A (kinesin family member 18A)
- MAD1L1 (mitotic arrest deficient 1 like 1)
- MAPK1 (mitogen-activated protein kinase 1)
- NDC80 (NDC80 kinetochore complex component)
- NEK11 (NIMA related kinase 11)
- NEK2 (NIMA related kinase 2)
- PCNT (pericentrin)
- PLK1 (polo like kinase 1)
- PPP1CC (protein phosphatase 1 catalytic subunit gamma)
- SAV1 (salvador family WW domain containing protein 1)
- STK3 (serine/threonine kinase 3)
- UBE2S (ubiquitin conjugating enzyme E2 S)
